Organism: Homo sapiens
Source: ChEA3 tissue library, breast
Content: genes co-expressed with the factor in samples of this tissue

Co-expressed genes (300):
POP4, LSM5, PTMA, NPM1P28, GPR19, ATG10, RAD1, RP11-886H22.1, PPIA, CDKN2A, RPL13AP3, RPL10AP2, RP11-461G12.2, KLHL9, MSRB2, RP11-819M15.2, RP11-791G16.2, CLCC1, CSTB, SH2D7, COMMD2, SSX5, OR11K1P, POLR2K, COX17,
UMPS, RUMY1, TIMMDC1, RP11-428J1.2, AC005480.1, LIN52, PSMA8, RP11-736G13.2, RP11-7G12.2, PSMB2, PSMA5, OR7E14P, CXXC1P1, RP11-691N7.6, SLAMF6P1, CIAO2A, FAM120A2P, UBE2V2, RPL21P131, OR51T1, SNU13, RAC1, GOLGA8UP, PAICSP1, FSCN3,
GCSH, DMAC1, MRPS33, RP1-228H13.1, CTD-2026D20.3, MIX23, RP11-234A1.1, COX7B, HAPLN2, ATP5MF, OR52E3P, RP11-382N13.1, SEM1, BHLHE23, KRT16P1, CCNE2, GLUD1P9, TMEM14A, UNC93A, COX20P1, MRPS21, MRPL51P2, AC097359.2, ZNF771, RPP25,
LEFTY2, FAM153CP, BRD7P5, SNRPGP2, ANKRD34B, CMC2, NOC2LP1, AC079325.5, RPL39L, GUSBP8, CPXCR1, CTC-459F4.7, AC024082.3, ATP23, RPS13P2, CST8, NDUFB4, RP9, RFPL4AP5, NDUFB6, BRIX1, DUSP12P1, RP11-185N2.1, IL17A, BOLA2,
MLN, NGDN, RP13-225O21.5, CTD-2526L21.2, RP11-612J15.3, FOXS1, HOXC12, RP11-107P7.2, SLC25A1P3, RP11-45P15.2, RP11-98L5.4, RP11-60C6.5, MORN2, EIF4BP1, RP11-346J10.2, RP11-101E5.2, VN1R34P, RP11-109N23.1, KRT16P3, POLD2P1, HCG19P, CER1, AC009892.5, CTB-83J4.3, SUB1,
RP11-467P22.5, ARAFP1, RP11-524L6.3, IGHVII-51-2, RPL7L1P7, OR4B2P, SLC2AXP1, CEACAMP1, MTCL1P1, RP11-750I4.2, LINC00265-3P, RP11-529O20.2, SMIM23, NEK5, OR4C15, CTD-2230M5.3, RP11-104D21.1, EIF4E2P1, CRYGA, CTB-47B8.5, UBL5P3, CDRT15P5, NUTF2P2, DMRTA2, HMGN2P41,
LSM4, AC105052.1, SSU72L3, NOS2P2, AC007253.1, ELOCP23, RP11-109N23.6, UGT1A8, RPS15AP34, RP11-149P14.1, KRTAP13-5P, AL591704.9, RP11-419N10.5, RNF39, RP11-656A10.1, CENPVL3, ARHGAP9, RP11-61D1.3, AC008984.5, OR4A13P, RNF7, HOXB6, BCAP31P1, PCCB, CXCL17,
CARHSP1, RPL7P61, RP11-448N11.1, OR1AA1P, TPMTP4, GDE1, RPL21P8, TRBV5-8, POLR1C, SLC5A2, ZNG1B, PSMA3, ACTN4P1, RP11-713P14.1, FERD3L, MRPL57, CCNL2P1, RPS20, SPATA31A6, EEF1GP6, SLC25A1P1, HENMT1, GNG5, METTL2A, ZNF573,
UTF1, RPSAP6, TRBV12-2, RP11-101E19.7, GRM5, AKAP14, RPL5P15, PRAMEF27, RMI2, DEFB135, ALX1, RTL3, LCORL, OR10G9, KRT8P1, BTF3L4, RPS3AP26, CTC-457E21.5, RPS10P21, RP11-347H15.1, RP11-706C16.13, OR2A15P, OR4F8P, FAM86GP, TFAP2E,
MCUB, RP11-455J15.1, XIRP1, AC004953.1, BCO1, RP11-983C2.1, INCA1, PHLDB3, RPL7P52, DEFA11P, SSU72L4, CTB-52I2.3, AC025750.7, RP11-25J3.2, RP11-241N4.2, SLC25A21, RP11-169D4.3, CYB5B, C9orf78, SRD5A3, RP5-890O15.3, UBE2R2, RP11-561B11.2, RP11-40H20.5, DNAJC8,
ATP5PBP2, MED6, AC083760.1, GOLGA8F, RP11-272L13.2, STMN1, RP11-123M21.2, RP11-476B13.2, CETN2, C1orf210, SPG21, SCML2P1, HCFC2P1, CCZ1, RP11-493E3.2, VN1R8P, CTC-457E21.4, RP3-388M5.8, RP11-82K18.2, RBMX2P1, NUTF2P6, RETREG2, OR2J4P, AC093698.1, RP3-477M7.5,
OR5AO1P, RP11-795H16.2, RPL17-C18orf32, RPS3AP49, GOLGA8G, PSENEN, TTC24, SNRPD3, TMEM97, KRT18P60, CCDC74BP1, RP1-232L24.2, ATP5F1E, DPY30, HOXB8, HNRNPA3P13, RP11-524L6.2, ELK1, HSBP1, RP5-849H19.2, RP11-166B2.1, RPL41, RPL37, CTRC, DUX4L45

Transcription factor: HOXB7 (homeobox B7)
